# MAP4K5

Organism: Homo sapiens
Source: Harmonizome dataset Pathway Commons Protein-Protein Interactions
Set type: interacting protein
Association: protein-protein associations from low-throughput or high-throughput protein-protein interaction data
Measurement: association by data aggregation

mitogen-activated protein kinase kinase kinase kinase 5. This gene encodes a member of the serine/threonine protein kinase family, that is highly similar to yeast SPS1/STE20 kinase. Yeast SPS1/STE20 functions near the beginning of the MAP kinase signal cascades that is essential for yeast pheromone response. This kinase was shown to activate Jun kinase in mammalian cells, which suggested a role in stress response. Two alternatively spliced transcript variants encoding the same protein have been described for this gene. [provided by RefSeq, Jul 2008] (NCBI Entrez Gene Database, 11183)

Genes (309):
AAK1, ABL1, ABL2, ACAD11, ACOX3, ACTB, ACTN4, ACVR1, ACVR1B, ACVR2B, ADAM28, ADCK1, ADK, AFF4, AGER, AGO1, AGO2, ALDOA, ALK, ALPK3, ANAPC5, ANAPC7, ANP32A, ANXA2, AP2A1,
AP2B1, AP2M1, ARAF, ARAP1, ARHGAP12, ARHGAP20, ASAP1, ASAP2, ASAP3, ATAD3B, ATF2, ATP5F1A, ATP5F1B, ATP5F1C, AURKA, AURKB, AXL, AZI2, BCR, BMP2K, BMPR1A, BRAF, BRD3, BTK, C2CD5,
CAD, CAMK2B, CAMK2D, CAMK2G, CAMKK2, CASS4, CBL, CBLB, CCNH, CD2AP, CDK1, CDK12, CDK2, CDK5, CDK7, CDK9, CLK1, COPS5, COQ8A, CRK, CRKL, CSK, CSNK1A1, CSNK1D, CSNK1E,
CSNK1G3, CSNK2A1, CSNK2A2, CSNK2B, CSRP1, CTTN, DCK, DCTPP1, DDR1, DDX6, DIAPH1, DNM1, DNM2, DNM3, DOCK4, DOCK5, DOK1, DOK2, DYRK1A, E2F1, EDC4, EGFR, EIF2AK1, EIF2AK4, EIF3J,
ELAVL1, ELMO2, EPHA2, EPHA7, EPHB1, EPHB2, EPHB4, EPS15, EPS15L1, ERRFI1, FAU, FER, FGD6, FGFR1, FRS2, FRYL, FYN, G3BP1, GAB1, GAB2, GAK, GAPVD1, GAREM1, GAREM2, GFPT1,
GIT1, GRAMD1A, GRB2, GSK3A, GSK3B, HACD3, HCK, HGS, HIPK1, HRNR, HSP90AB1, HUNK, IGF2BP1, IKBKE, INPPL1, IRAK1, IRS1, IRS2, IRS4, JAK1, JAK2, KHDRBS1, KIRREL1, KIT, LIMK1,
LIMK2, LSM14A, LYN, MAP2K2, MAP3K1, MAP3K11, MAP3K2, MAP3K3, MAP3K4, MAP4K2, MAP4K3, MAPK1, MAPK10, MAPK14, MAPK3, MAPK6, MAPK9, MARK2, MARK3, MARK4, MAX, MELK, MERTK, MLLT1, MNAT1,
MST1R, MYC, MYCBP, NCK1, NCK2, NCKAP1, NEDD4, NEK11, NEK9, NISCH, NLK, NQO2, NTRK1, NUAK1, ODR4, PAK4, PDE4A, PDHA1, PDPK1, PIK3AP1, PIK3C2B, PIK3CA, PIK3CB, PIK3R1, PIK3R2,
PIK3R3, PIP4K2C, PKMYT1, PKN1, PKN3, PLCG1, PLK4, PPM1B, PPP1CA, PPP1CC, PPP5C, PRKAA1, PRKAB1, PRKAB2, PRKCA, PRKCB, PRKCD, PRKCQ, PRKD2, PRKDC, PSTPIP2, PTK2, PTK2B, PTPN11, PTPN12,
PTPN18, PTPRJ, RADIL, RAPGEF1, RBBP6, RIPK2, RPS6KA1, RPS6KA2, RPS6KA3, SACK1A, SEC16A, SETDB1, SH2D5, SH3PXD2A, SH3PXD2B, SHC1, SIK2, SIK3, SIRPA, SLAIN2, SLC25A13, SLC25A5, SLC25A6, SLK, SNX18,
SOS1, SOS2, SPEG, SPINDOC, SRC, SRRM2, SSB, STAMBP, STK16, STK4, SYK, SYNJ1, TAB1, TAF1, TANK, TAOK1, TAOK3, TBK1, TBKBP1, TEC, TESK2, TGFBR1, TMEM94, TMX1, TNF,
TNFRSF14, TNFRSF1A, TNIK, TNK1, TNK2, TRADD, TRAF2, TSG101, TTBK2, TTN, TTYH2, TUBA1B, TYK2, UBASH3A, UBASH3B, UBC, ULK3, VAV3, WASL, WDR44, WDR6, WDR77, WEE1, WIPF1, WIPF2,
WIPF3, YES1, YWHAB, YWHAE, YWHAG, YWHAH, YWHAQ, YWHAZ, ZNF440

Link: http://www.ncbi.nlm.nih.gov/gene/11183
